# congenital heart disease

Organism: Xenopus laevis
Source: Alliance of Genome Resources disease annotations
Evidence codes: IEA electronic annotation

A physical disorder that is characterized by problems with the heart's structure that are present at birth.

Associated genes (91):
- abl1.L (ABL proto-oncogene 1, non-receptor tyrosine kinase L homeolog): implicated via orthology, IEA based on ABL1 (Hsa)
- abl1.S (ABL proto-oncogene 1, non-receptor tyrosine kinase S homeolog): implicated via orthology, IEA based on ABL1 (Hsa)
- adamts19.L (ADAM metallopeptidase with thrombospondin type 1 motif 19 L homeolog): implicated via orthology, IEA based on ADAMTS19 (Hsa)
- add1.L (adducin 1 L homeolog): implicated via orthology, IEA based on ADD1 (Hsa)
- add1.S (adducin 1 S homeolog): implicated via orthology, IEA based on ADD1 (Hsa)
- col6a2.L (collagen, type VI, alpha 2 L homeolog): implicated via orthology, IEA based on COL6A2 (Hsa)
- col6a2.S (collagen, type VI, alpha 2 S homeolog): implicated via orthology, IEA based on COL6A2 (Hsa)
- cripto.2.L (EGF-CFC family member gene 2 L homeolog): implicated via orthology, IEA based on CRIPTO (Hsa)
- cripto.2.S (EGF-CFC family member gene 2 S homeolog): implicated via orthology, IEA based on CRIPTO (Hsa)
- cripto.L (cripto, EGF-CFC family member gene 1 L homeolog): implicated via orthology, IEA based on CRIPTO (Hsa)
- ece1.L (endothelin converting enzyme 1 L homeolog): implicated via orthology, IEA based on ECE1 (Hsa)
- ece1.S (endothelin converting enzyme 1 S homeolog): implicated via orthology, IEA based on ECE1 (Hsa)
- foxh1.L (forkhead box H1 L homeolog): implicated via orthology, IEA based on FOXH1 (Hsa)
- foxh1.S (forkhead box H1 S homeolog): implicated via orthology, IEA based on FOXH1 (Hsa)
- foxp1.L (forkhead box P1 L homeolog): implicated via orthology, IEA based on FOXP1 (Hsa)
- foxp1.S (forkhead box P1 S homeolog): implicated via orthology, IEA based on FOXP1 (Hsa)
- gata4.L (GATA binding protein 4 L homeolog): implicated via orthology, IEA based on GATA4 (Hsa)
- gata4.S (GATA binding protein 4 S homeolog): implicated via orthology, IEA based on GATA4 (Hsa)
- gata5.L (GATA binding protein 5 L homeolog): implicated via orthology, IEA based on GATA5 (Hsa)
- gata5.S (GATA binding protein 5 S homeolog): implicated via orthology, IEA based on GATA5 (Hsa)
- gata6.L (GATA binding protein 6 L homeolog): implicated via orthology, IEA based on GATA6 (Hsa)
- gata6.S (GATA binding protein 6 S homeolog): implicated via orthology, IEA based on GATA6 (Hsa)
- gdf1.S (growth differentiation factor 1 S homeolog): implicated via orthology, IEA based on GDF1 (Hsa)
- gpx3.L (glutathione peroxidase 3 L homeolog): implicated via orthology, IEA based on GPX3 (Hsa)
- gpx3.S (glutathione peroxidase 3 S homeolog): implicated via orthology, IEA based on GPX3 (Hsa)
- gstm1.S (glutathione S-transferase mu 1 S homeolog): implicated via orthology, IEA based on GSTM1 (Hsa)
- gstp1.L (glutathione S-transferase pi 1 L homeolog): implicated via orthology, IEA based on GSTP1 (Hsa)
- gstt1.L (glutathione S-transferase theta 1 L homeolog): implicated via orthology, IEA based on GSTT1 (Hsa)
- ifngr2.L (interferon gamma receptor 2 (interferon gamma transducer 1), gene 1 L homeolog): implicated via orthology, IEA based on IFNGR2 (Hsa)
- ifngr2.S (interferon gamma receptor 2 (interferon gamma transducer 1), gene 1 S homeolog): implicated via orthology, IEA based on IFNGR2 (Hsa)
- irx1.L (iroquois homeobox 1 L homeolog): implicated via orthology, IEA based on IRX1 (Hsa)
- irx1.S (iroquois homeobox 1 S homeolog): implicated via orthology, IEA based on IRX1 (Hsa)
- isl1.L (ISL LIM homeobox 1 L homeolog): implicated via orthology, IEA based on ISL1 (Hsa)
- isl1.S (ISL LIM homeobox 1 S homeolog): implicated via orthology, IEA based on ISL1 (Hsa)
- jag1.L (jagged 1 L homeolog): implicated via orthology, IEA based on JAG1 (Hsa)
- jag1.S (jagged 1 S homeolog): implicated via orthology, IEA based on JAG1 (Hsa)
- lmna.L (lamin A/C L homeolog): implicated via orthology, IEA based on LMNA (Hsa)
- lmna.S (lamin A/C S homeolog): implicated via orthology, IEA based on LMNA (Hsa)
- mkks.L (MKKS centrosomal shuttling protein L homeolog): implicated via orthology, IEA based on MKKS (Hsa)
- mthfr.L (methylenetetrahydrofolate reductase (NAD(P)H) L homeolog): implicated via orthology, IEA based on MTHFR (Hsa)
- mthfr.S (methylenetetrahydrofolate reductase (NAD(P)H) S homeolog): implicated via orthology, IEA based on MTHFR (Hsa)
- myrf.L (myelin regulatory factor L homeolog): implicated via orthology, IEA based on MYRF (Hsa)
- myrf.S (myelin regulatory factor S homeolog): implicated via orthology, IEA based on MYRF (Hsa)
- nfatc1.L (nuclear factor of activated T cells 1 L homeolog): implicated via orthology, IEA based on NFATC1 (Hsa)
- nfatc1.S (nuclear factor of activated T cells 1 S homeolog): implicated via orthology, IEA based on NFATC1 (Hsa)
- nkx2-5.L (NK2 homeobox 5 L homeolog): implicated via orthology, IEA based on NKX2-5 (Hsa)
- nkx2-5.S (NK2 homeobox 5 S homeolog): implicated via orthology, IEA based on NKX2-5 (Hsa)
- nkx2-6.L (NK2 homeobox 6 L homeolog): implicated via orthology, IEA based on NKX2-6 (Hsa)
- nkx2-6.S (NK2 homeobox 6 S homeolog): implicated via orthology, IEA based on NKX2-6 (Hsa)
- nono.L (non-POU domain containing, octamer binding L homeolog): implicated via orthology, IEA based on NONO (Hsa)
- notch1.L (notch 1 receptor L homeolog): implicated via orthology, IEA based on NOTCH1 (Hsa)
- notch1.S (notch 1 receptor S homeolog): implicated via orthology, IEA based on NOTCH1 (Hsa)
- nphp4.2.L (nephronophthisis 4, gene 2 L homeolog): implicated via orthology, IEA based on NPHP4 (Hsa)
- nppb.L (natriuretic peptide B L homeolog): marker via orthology, IEA based on NPPB (Hsa)
- nppb.S (natriuretic peptide B S homeolog): marker via orthology, IEA based on NPPB (Hsa)
- nr2f2.L (nuclear receptor subfamily 2 group F member 2 L homeolog): implicated via orthology, IEA based on NR2F2 (Hsa)
- nr2f2.S (nuclear receptor subfamily 2 group F member 2 S homeolog): implicated via orthology, IEA based on NR2F2 (Hsa)
- pbx3.L (pre-B-cell leukemia homeobox 3 L homeolog): implicated via orthology, IEA based on PBX3 (Hsa)
- pbx3.S (pre-B-cell leukemia homeobox 3 S homeolog): implicated via orthology, IEA based on PBX3 (Hsa)
- plxnd1.L (plexin D1 L homeolog): implicated via orthology, IEA based on PLXND1 (Hsa)
- plxnd1.S (plexin D1 S homeolog): implicated via orthology, IEA based on PLXND1 (Hsa)
- prkd1.L (protein kinase D1 L homeolog): implicated via orthology, IEA based on PRKD1 (Hsa)
- prkd1.S (protein kinase D1 S homeolog): implicated via orthology, IEA based on PRKD1 (Hsa)
- rbfox2.L (RNA binding fox-1 homolog 2 L homeolog): implicated via orthology, IEA based on RBFOX2 (Hsa)
- rbfox2.S (RNA binding fox-1 homolog 2 S homeolog): implicated via orthology, IEA based on RBFOX2 (Hsa)
- rere.L (arginine-glutamic acid dipeptide repeats L homeolog): implicated via orthology, IEA based on RERE (Hsa)
- rere.S (arginine-glutamic acid dipeptide repeats S homeolog): implicated via orthology, IEA based on RERE (Hsa)
- rfc1.L (replication factor C subunit 1 L homeolog): implicated via orthology, IEA based on RFC1 (Hsa)
- rnf41.L (ring finger protein 41 L homeolog): implicated via orthology, IEA based on RNF41 (Hsa)
- rnf41.S (ring finger protein 41 S homeolog): implicated via orthology, IEA based on RNF41 (Hsa)
- smad2.L (SMAD family member 2 L homeolog): implicated via orthology, IEA based on SMAD2 (Hsa)
- smad2.S (SMAD family member 2 S homeolog): implicated via orthology, IEA based on SMAD2 (Hsa)
- sp4.L (Sp4 transcription factor L homeolog): implicated via orthology, IEA based on SP4 (Hsa)
- sp4.S (Sp4 transcription factor S homeolog): implicated via orthology, IEA based on SP4 (Hsa)
- tab2.L (TGF-beta activated kinase 1 (MAP3K7) binding protein 2 L homeolog): implicated via orthology, IEA based on TAB2 (Hsa)
- tab2.S (TGF-beta activated kinase 1 (MAP3K7) binding protein 2 S homeolog): implicated via orthology, IEA based on TAB2 (Hsa)
- tbx1.L (T-box 1 L homeolog): implicated via orthology, IEA based on TBX1 (Hsa)
- tbx1.S (T-box 1 S homeolog): implicated via orthology, IEA based on TBX1 (Hsa)
- tbx2.L (T-box 2 L homeolog): implicated via orthology, IEA based on TBX2 (Hsa)
- tbx2.S (T-box 2 S homeolog): implicated via orthology, IEA based on TBX2 (Hsa)
- tbx20.L (T-box 20 L homeolog): implicated via orthology, IEA based on TBX20 (Hsa) | marker via orthology, IEA based on TBX20 (Hsa)
- tdgf1.3.L (teratocarcinoma-derived growth factor 1 L homeolog): implicated via orthology, IEA based on CRIPTO (Hsa)
- tkt.L (transketolase L homeolog): implicated via orthology, IEA based on TKT (Hsa)
- tkt.S (transketolase S homeolog): implicated via orthology, IEA based on TKT (Hsa)
- tll1.L (tolloid like 1 L homeolog): implicated via orthology, IEA based on TLL1 (Hsa)
- tll1.S (tolloid like 1 S homeolog): implicated via orthology, IEA based on TLL1 (Hsa)
- tmem260.L (transmembrane protein 260 L homeolog): implicated via orthology, IEA based on TMEM260 (Hsa)
- vegfa.L (vascular endothelial growth factor A L homeolog): implicated via orthology, IEA based on VEGFA (Hsa)
- vegfa.S (vascular endothelial growth factor A S homeolog): implicated via orthology, IEA based on VEGFA (Hsa)
- wt1.L (WT1 transcription factor L homeolog): implicated via orthology, IEA based on WT1 (Hsa)
- wt1.S (WT1 transcription factor S homeolog): implicated via orthology, IEA based on WT1 (Hsa)

Further genes annotated to more specific terms (236):
actc1.L, actc1.S, actn2.L, actn2.S, acvr2b.L, acvr2b.S, agt.L, agt.S, akap9.L, akap9.S, amotl1.L, amotl1.S, ank2.L, ank2.S, arvcf.L, arvcf.S, b3gat3.L, bcor.L, bcor.S, bmp4.L, bmp4.S, bmpr2.L, bmpr2.S, braf.L, braf.S,
cacna1c.L, cacna1c.S, calm1.L, calm1.S, calm2.L, calm2.S, cav3.2.L, cav3.2.S, cav3.L, ccdc22.L, ccdc22.S, cdh2.L, cdh2.S, cdk13.L, cfap45.L, cfap45.S, cfap52.L, cfap52.S, cfap53.L, ciroz.L, cited2.L, colec10.S, creld1.L, dand5.L, dand5.S,
des.2.L, des.2.S, des.L, des.S, dnah11.L, dnah5.L, dpysl5.L, dpysl5.S, dsg2.L, dsg2.S, dsp.L, dsp.S, dtna.L, dtna.S, dvl1.L, dvl1.S, ehmt1.L, ehmt1.S, ephb4.L, ephb4.S, evc.L, fbn1.L, fbn1.S, fgd1.L, fgd1.S,
flna.L, flna.S, flt4.L, flt4.S, gja1.L, gja1.S, gja5.L, gja5.S, gon4l.L, gon4l.S, gpc3.L, gpc3.S, hira.L, hira.S, hyls1.L, hyls1.S, igf1.L, igf1.S, igf2.L, igf2.S, igfals.L, il6.L, il6.S, il6r.L, il6r.S,
jup.L, jup.S, kcne1.L, kcne2.L, kcnh2.L, kcnh2.S, kcnj2.L, kcnj2.S, kcnj5.L, kcnj5.S, kcnq1.L, kcnq1.S, kif7.L, kmt2c.L, kmt2c.S, krasl.L, krasl.S, lztr1.L, lztr1.S, map2k1.L, map2k1.S, mapk1.L, mapk1.S, mbl2.L, med12.L,
med13l.L, med13l.S, meis2.L, meis2.S, mib1.L, mib1.S, mmp14.L, mmp14.S, mmp2.S, mmp21.L, mmp9.2.L, mmp9.2.S, mmp9.S, mns1.L, mns1.S, mras.L, mras.S, mthfd1.L, mtrr.L, mybpc3.L, mybpc3.S, myh11.L, myh11.S, myh6.L, myh6.S,
nf1.L, nf1.S, nodal.L, nodal.S, notch2.L, notch2.S, nras.L, nrp1.L, pigl.L, pkd1l1.L, pkp2.L, pkp2.S, plat.L, pld1.L, pld1.S, ppp1cb.L, ppp1cb.S, prdm16.L, prdm16.S, prdm6.L, prdm6.S, prkag2.L, prkag2.S, ptgis.L, raf1.L,
raf1.S, rasa2.L, rit1.L, robo4.L, robo4.S, sall4.L, sall4.S, scn4b.L, scn4b.S, scn5a.L, scn5a.S, serpine1.L, serpine1.S, sh3pxd2b.L, sh3pxd2b.S, shoc2.L, shoc2.S, ski.L, ski.S, slc19a1.L, slc25a24.L, slc25a24.S, smad3.L, smad3.S, snta1.L,
snta1.S, sos1.L, sos1.S, sos2.L, sos2.S, spred2.L, spred2.S, tafazzin.L, tbx5.L, tbx5.S, tcf21.L, tcf21.S, tfap2b.L, tfap2b.S, tgfb2.L, tgfb2.S, tgfbr1.L, tgfbr1.S, tgfbr2.L, tgfbr2.S, timp2.L, timp2.S, tmem43.L, txnl4a.S, ufd1.L,
ufd1.S, vdr.L, vdr.S, vps35l.L, vps35l.S, washc5.S, wdpcp.L, zfpm2.L, zfpm2.S, zic3.L, zic3.S

Identifier: DOID:1682
Synonyms: congenital anomaly of cardiovascular system; congenital anomaly of heart; CONGENITAL HEART ANOMALIES; congenital heart defect; congenital heart defects; Heart Abnormalities
Parent terms: is a physical disorder; is a heart disease; is a Cardiovascular Abnormalities; is a Developmental Disease
Child terms with annotated genes: arrhythmogenic right ventricular cardiomyopathy (25); Barth syndrome (1); visceral heterotaxy (19); hydrolethalus syndrome (3); coarctation of the aorta (4); cardiofaciocutaneous syndrome (6); Simpson-Golabi-Behmel syndrome type 1 (2); Ohdo syndrome (1); Holt-Oram syndrome (4); 3MC syndrome 3 (1); dextro-looped transposition of the great arteries (8); impaired intellectual development and distinctive facial features with or without cardiac defects (2); craniofaciocardiohepatic syndrome (2); Li-Takada-Miyake syndrome (2); aortic valve disease 1 (4); Larsen-like syndrome B3GAT3 type (1); Kleefstra syndrome (4); aortic valve disease 3 (2); McKusick-Kaufman syndrome (1); congenital heart defects, hamartomas of tongue, and polysyndactyly (1); cleft palate, cardiac defects, and intellectual disability (2); pancreatic hypoplasia-diabetes-congenital heart disease syndrome (2); X-linked cardiac valvular dysplasia (2); Frank-Ter Haar syndrome (2); Aarskog syndrome (2); CHIME syndrome (1); congenital heart defects, dysmorphic facial features, and intellectual developmental disorder (1); patent ductus arteriosus (9); Noonan syndrome with multiple lentigines (6); Marfan syndrome (20); VACTERL association (2); heart septal defect (74); long QT syndrome (29); Noonan syndrome (33); Turner syndrome (4); Wolff-Parkinson-White syndrome (4); Isolated Noncompaction of the Ventricular Myocardium (8); 22q11 Deletion Syndrome (8); Congenital Heart Defects, X-Linked (2); Cardiac Valvular Dysplasia (3); Congenital Heart Defects, Multiple Types (3); Alagille syndrome (4); dextrocardia (5); hypoplastic left heart syndrome (8)
